Organism: Drosophila melanogaster
Source: Alliance of Genome Resources curated wild-type expression

Genes expressed here (1):
- NetB (Netrin-B): (embryonic stage 14, RNA in situ) PMID:8780645

Structure: muscle cell of abdominal 7 ventral longitudinal muscle 3
Any muscle cell (FBbt:00005074) that is part of some abdominal 7 ventral longitudinal muscle 3 (FBbt:00058741).
Identifier: FBbt:00000939
Synonyms: A7 VL3 cell
Parent terms: is a muscle cell of A1-7 ventral longitudinal muscle 3; is a abdominal 7 ventral longitudinal muscle cell; part of abdominal 7 ventral longitudinal muscle 3
